GO term: regulation of cAMP/PKA signal transduction
Species: Gallus gallus
Database: Gene Ontology annotations
Description: Any process that modulates the frequency, rate or extent of cAMP/PKA signal transduction.
Identifier: GO:0141161
Synonyms: regulation of cAMP/PKA signaling
Parent terms: is a regulation of intracellular signal transduction
Regulates: regulates cAMP/PKA signal transduction
Child terms with annotated genes: negative regulation of cAMP/PKA signal transduction (20); positive regulation of cAMP/PKA signal transduction (10)
Aspect: biological process
Evidence codes: IEA electronic annotation

Genes annotated directly (1):
- LRRK2 (leucine rich repeat kinase 2): involved in, IEA

Further genes annotated to more specific terms (30):
- PDE10A (phosphodiesterase 10A)
- ADCYAP1 (adenylate cyclase activating polypeptide 1)
- MYOM1 (myomesin 1)
- NPS (neuropeptide S)
- A0A8V0ZHM1
- PDE9A (phosphodiesterase 9A)
- PDE8A (phosphodiesterase 8A)
- PDE7B (phosphodiesterase 7B)
- PDE3B (phosphodiesterase 3B)
- PDE8B (phosphodiesterase 8B)
- PDE3A (phosphodiesterase 3A)
- MIF (macrophage migration inhibitory factor)
- CALCR (calcitonin receptor)
- PDE11A (phosphodiesterase 11A)
- PDE4D (phosphodiesterase 4D)
- PDE1A (phosphodiesterase 1A)
- PDE4C (phosphodiesterase 4C)
- PDE4B (phosphodiesterase 4B)
- PDE1B (phosphodiesterase 1B)
- VIP (vasoactive intestinal peptide)
- MC1R (melanocortin 1 receptor)
- PRKAR2A (protein kinase cAMP-dependent type II regulatory subunit alpha)
- STK25 (serine/threonine kinase 25)
- PDE6C (phosphodiesterase 6C)
- PDE7A (phosphodiesterase 7A)
- RAMP3 (receptor activity modifying protein 3)
- ADIPOQ (adiponectin, C1Q and collagen domain containing)
- PRKAR1A (protein kinase cAMP-dependent type I regulatory subunit alpha)
- A0A8V0ZUU8
- PRKAR2B (protein kinase cAMP-dependent type II regulatory subunit beta)
